negative regulation of striated muscle tissue development (GO:0045843)
Homo sapiens, miEAA, GO Annotations indirect mature

microRNAs (3):
- hsa-let-7i-5p
- hsa-miR-21-5p
- hsa-miR-7-5p
